# LINC02354

Organism: Homo sapiens
Source: Enrichr library lncHUB lncRNA Co-Expression
Set type: genes whose expression correlates most with the named gene across public RNA-seq samples
Resource: https://amp.pharm.mssm.edu/lnchub/

Genes (100):
- ACAP1 (ArfGAP with coiled-coil, ankyrin repeat and PH domains 1)
- ADA (adenosine deaminase)
- ADAMTS17 (ADAM metallopeptidase with thrombospondin type 1 motif 17)
- APBB1IP (amyloid beta precursor protein binding family B member 1 interacting protein)
- ARHGDIB (Rho GDP dissociation inhibitor beta)
- ARL5C (ARF like GTPase 5C)
- ARPP21 (cAMP regulated phosphoprotein 21)
- ATP6AP1L (ATPase H+ transporting accessory protein 1 like (pseudogene))
- BCL11B (BCL11 transcription factor B)
- BMF (Bcl2 modifying factor)
- CBFA2T3 (CBFA2/RUNX1 partner transcriptional co-repressor 3)
- CCND3 (cyclin D3)
- CCR9 (C-C motif chemokine receptor 9)
- CD1A (CD1a molecule)
- CD1B (CD1b molecule)
- CD1C (CD1c molecule)
- CD1D (CD1d molecule)
- CD1E (CD1e molecule)
- CD2 (CD2 molecule)
- CD247 (CD247 molecule)
- CD3D (CD3 delta subunit of T-cell receptor complex)
- CD3E (CD3 epsilon subunit of T-cell receptor complex)
- CD3G (CD3 gamma subunit of T-cell receptor complex)
- CD4 (CD4 molecule)
- CD8A (CD8 subunit alpha)
- CD8B (CD8 subunit beta)
- CD8B2 (CD8B family member 2)
- CDKN2D (cyclin dependent kinase inhibitor 2D)
- CEP128 (centrosomal protein 128)
- CMA1 (chymase 1)
- DGKA (diacylglycerol kinase alpha)
- DNTT (DNA nucleotidylexotransferase)
- E2F2 (E2F transcription factor 2)
- EDEM1 (ER degradation enhancing alpha-mannosidase like protein 1)
- ELOVL4 (ELOVL fatty acid elongase 4)
- EPHB6 (EPH receptor B6)
- FBXL12 (F-box and leucine rich repeat protein 12)
- GMFG (glia maturation factor gamma)
- GRAP2 (GRB2 related adaptor protein 2)
- H1-10 (H1.10 linker histone)
- HDAC7 (histone deacetylase 7)
- HMGB2 (high mobility group box 2)
- HMGN2 (high mobility group nucleosomal binding domain 2)
- IKZF2 (IKAROS family zinc finger 2)
- ITK (IL2 inducible T cell kinase)
- LAT (linker for activation of T cells)
- LCK (LCK proto-oncogene, Src family tyrosine kinase)
- LEF1 (lymphoid enhancer binding factor 1)
- LZTFL1 (leucine zipper transcription factor like 1)
- MAS1L (MAS1 proto-oncogene like, G protein-coupled receptor)
- MTA3 (metastasis associated 1 family member 3)
- MTRFR (mitochondrial translation release factor in rescue)
- MZB1 (marginal zone B and B1 cell specific protein)
- NEIL3 (nei like DNA glycosylase 3)
- NFATC3 (nuclear factor of activated T cells 3)
- OR10K1 (olfactory receptor family 10 subfamily K member 1)
- OR10R2 (olfactory receptor family 10 subfamily R member 2)
- OR10T2 (olfactory receptor family 10 subfamily T member 2)
- PAFAH2 (platelet activating factor acetylhydrolase 2)
- PITPNM2 (phosphatidylinositol transfer protein membrane associated 2)
- PRKCQ (protein kinase C theta)
- PTCRA (pre T cell antigen receptor alpha)
- PTP4A2 (protein tyrosine phosphatase 4A2)
- PTPN2 (protein tyrosine phosphatase non-receptor type 2)
- PVRIG (PVR related immunoglobulin domain containing)
- RAC2 (Rac family small GTPase 2)
- RAG1 (recombination activating 1)
- RAG2 (recombination activating 2)
- RASGRP1 (RAS guanyl releasing protein 1)
- RASSF5 (Ras association domain family member 5)
- RHOH (ras homolog family member H)
- RIMBP3 (RIMS binding protein 3)
- RIMBP3B (RIMS binding protein 3B)
- RIMBP3C (RIMS binding protein 3C)
- RNASEH2B (ribonuclease H2 subunit B)
- SASH3 (SAM and SH3 domain containing 3)
- SATB1 (SATB homeobox 1)
- SEPTIN1 (septin 1)
- SEPTIN6 (septin 6)
- SH2D1A (SH2 domain containing 1A)
- SH3TC1 (SH3 domain and tetratricopeptide repeats 1)
- SIT1 (signaling threshold regulating transmembrane adaptor 1)
- SLA (Src like adaptor)
- SLAMF1 (signaling lymphocytic activation molecule family member 1)
- SMPD3 (sphingomyelin phosphodiesterase 3)
- STMN1 (stathmin 1)
- TBATA (thymus, brain and testes associated)
- TBC1D10C (TBC1 domain family member 10C)
- TCF7 (transcription factor 7)
- TFDP2 (transcription factor Dp-2)
- THEMIS (thymocyte selection associated)
- TMEM131L (transmembrane 131 like)
- TMIGD2 (transmembrane and immunoglobulin domain containing 2)
- TRAF3IP3 (TRAF3 interacting protein 3)
- TRAT1 (T cell receptor associated transmembrane adaptor 1)
- TTC24 (tetratricopeptide repeat domain 24)
- TTC7A (tetratricopeptide repeat domain 7A)
- UBASH3A (ubiquitin associated and SH3 domain containing A)
- ZAP70 (zeta chain of T cell receptor associated protein kinase 70)
- ZNF101 (zinc finger protein 101)
